Organism: Homo sapiens
Source: miEAA, miRPathDB GO Biological process mature

microRNAs (48):
hsa-miR-744-5p, hsa-miR-139-5p, hsa-miR-206, hsa-miR-128-3p, hsa-miR-125a-5p, hsa-miR-1302, hsa-miR-490-5p, hsa-miR-29b-3p, hsa-miR-22-3p, hsa-miR-200c-3p, hsa-miR-708-5p, hsa-miR-193a-3p, hsa-miR-106a-5p, hsa-miR-155-5p, hsa-miR-422a, hsa-miR-27a-3p, hsa-miR-451a, hsa-miR-223-3p, hsa-miR-125b-1-3p, hsa-miR-34a-5p, hsa-miR-29c-3p, hsa-miR-21-5p, hsa-miR-19a-3p, hsa-miR-148a-3p, hsa-miR-196b-5p,
hsa-miR-429, hsa-miR-126-3p, hsa-miR-96-5p, hsa-miR-181b-5p, hsa-miR-505-5p, hsa-miR-153-3p, hsa-miR-9-5p, hsa-miR-365a-3p, hsa-miR-29a-3p, hsa-miR-3659, hsa-miR-138-5p, hsa-miR-101-3p, hsa-miR-487b-3p, hsa-miR-892b, hsa-miR-582-5p, hsa-miR-133b, hsa-miR-214-3p, hsa-miR-203a-3p, hsa-miR-200b-3p, hsa-miR-125b-5p, hsa-miR-4298, hsa-miR-199a-5p, hsa-miR-181a-5p

microRNA set: regulation of neuron death
